Organism: Homo sapiens
Source: DSigDB
Evidence: approved drug, ChEMBL activity

Targets (2):
- CYP2C19 (cytochrome P450 family 2 subfamily C member 19): Potency 1584.9 nM; AC50 1584.89 nM
- NFE2L2 (NFE2 like bZIP transcription factor 2): Potency 2059.6 nM

Compound: flumazenil
